Organism: Schizosaccharomyces pombe
Source: PomBase single-locus phenotype annotations

Genes whose perturbation gives this phenotype (4):
- aph1 (bis(5'-nucleosidyl)-tetraphosphatase): aph1delta (deletion, cell growth assay) PMID:31538680
- hsk1 (Dbf4(Dfp1)-dependent protein kinase Hsk1): hsk1-89 (amino_acid_mutation, Not assayed or wild type, Western blot assay) PMID:21099360
- cds1 (replication checkpoint kinase cds1): cds1-myc (fusion_or_chimera, Not assayed or wild type, cell growth assay) PMID:31538680
- pcf1 (histone H3-H4 chaperone, CAF assembly factor (CAF-1) complex subunit A Pcf1): pcf1delta (deletion, microscopy) PMID:24478943

Phenotype: decreased duration of S-phase DNA damage checkpoint during cellular response to hydroxyurea
A cell cycle checkpoint phenotype in which the duration of cell cycle arrest or delay due to regulation by the S-phase DNA damage checkpoint is lower than in wild type during a cellular response to hydroxyurea.
Identifier: FYPO:0005094
Synonyms: decreased duration of intra-S DNA damage checkpoint during cellular response to hydroxyurea; decreased duration of mitotic S-phase DNA damage checkpoint during cellular response to hydroxyurea; decreased duration of S-phase DNA damage checkpoint activation during cellular response to hydroxyurea; decreased duration of S-phase DNA damage checkpoint during cellular response to HU; decreased duration of S-phase DNA damage checkpoint during cellular response to hydroxyurea during mitotic cell cycle; decreased duration of S-phase DNA damage checkpoint during cellular response to hydroxyurea during vegetative growth
Parent terms: is a abnormal mitotic cell cycle regulation during cellular response to hydroxyurea; is a decreased duration of S-phase DNA damage checkpoint
